PMC3430588-1477-3155-10-16-S1.pdf-5-CREB3 CREB3
Homo sapiens, Enrichr library Rummagene transcription factors

Study: PMC3430588
Set type: gene sets mined from supplementary tables of open-access papers
Resource: https://rummagene.com/

Genes (27):
- CTSD (cathepsin D)
- USP19 (ubiquitin specific peptidase 19)
- AAMP (angio associated migratory cell protein)
- PSMD2 (proteasome 26S subunit ubiquitin receptor, non-ATPase 2)
- RAB8A (RAB8A, member RAS oncogene family)
- PIP4P1 (phosphatidylinositol-4,5-bisphosphate 4-phosphatase 1)
- TEF (TEF transcription factor, PAR bZIP family member)
- PDP1 (pyruvate dehydrogenase phosphatase catalytic subunit 1)
- CYTH2 (cytohesin 2)
- POLR2E (RNA polymerase II, I and III subunit E)
- ASPSCR1 (ASPSCR1 tether for SLC2A4, UBX domain containing)
- YARS1 (tyrosyl-tRNA synthetase 1)
- MAF1 (MAF1 negative regulator of RNA polymerase III)
- ACTN1 (actinin alpha 1)
- ACTBL2 (actin beta like 2)
- NAP1L4 (nucleosome assembly protein 1 like 4)
- GSR (glutathione-disulfide reductase)
- THAP7 (THAP domain containing 7)
- SLC2A6 (solute carrier family 2 member 6)
- TMEM156 (transmembrane protein 156)
- PLEKHM2 (pleckstrin homology and RUN domain containing M2)
- CLDN4 (claudin 4)
- ACLY (ATP citrate lyase)
- SLC39A1 (solute carrier family 39 member 1)
- RASA3 (RAS p21 protein activator 3)
- GAPDH (glyceraldehyde-3-phosphate dehydrogenase)
- EEF2 (eukaryotic translation elongation factor 2)
